Organism: Rattus norvegicus
Source: Alliance of Genome Resources disease annotations
Evidence codes: IEA electronic annotation

Associated genes (2):
- Recql (RecQ like helicase): implicated via orthology, IEA based on RECQL (Hsa)
- Lemd2 (LEM domain nuclear envelope protein 2): implicated via orthology, IEA based on LEMD2 (Hsa)

Further genes annotated to more specific terms (23):
- Blm (BLM RecQ like helicase)
- Sprtn (SprT-like N-terminal domain)
- Ercc1 (ERCC excision repair 1, endonuclease non-catalytic subunit)
- Exd2 (exonuclease 3'-5' domain containing 2)
- Vcpip1 (valosin containing protein interacting protein 1)
- Lmnb1 (lamin B1)
- Pif1 (PIF1 5'-to-3' DNA helicase)
- Wrn (WRN RecQ like helicase)
- Zmpste24 (zinc metallopeptidase STE24)
- Banf1 (barrier to autointegration nuclear assembly factor 1)
- Lmna (lamin A/C)
- Lmnb2 (lamin B2)
- Ercc4 (ERCC excision repair 4, endonuclease catalytic subunit)
- Polg (DNA polymerase gamma, catalytic subunit)
- Pold1 (DNA polymerase delta 1, catalytic subunit)
- Pdgfrb (platelet derived growth factor receptor beta)
- Gh1 (growth hormone 1)
- Sirt6 (sirtuin 6)
- Dna2 (DNA replication helicase/nuclease 2)
- Ercc4l1 (excision repair cross-complementing rodent repair deficiency, complementation group 4-like 1)
- Slc25a24 (solute carrier family 25 member 24)
- Mtx2 (metaxin 2)
- Polr3a (RNA polymerase III subunit A)

Disease: progeroid syndrome
A syndrome that is characterized by the premature onset of age-related pathologies.
Identifier: DOID:0081332
Synonyms: progeroid disease; progeroid syndromes
Parent terms: is a syndrome
Child terms with annotated genes: XFE progeroid syndrome (3); Wiedemann-Rautenstrauch syndrome (1); Nestor-Guillermo progeria syndrome (1); progeria (16); Werner syndrome (5)
